Curated Gene Ontology annotations of one organism
Evidence codes: IDA direct assay

beta-galactosidase activity (molecular function, GO:0004565)
- Calow_0296 (Multifunctional glycoside hydrolase): enables, IDA PMID:27141233

beta-glucosidase activity (molecular function, GO:0008422)
- Calow_0296: enables, IDA PMID:27141233

cellulose 1,4-beta-cellobiosidase activity (molecular function, GO:0016162)
- Calow_0296: enables, IDA PMID:27141233

glucan 1,4-beta-glucosidase activity (molecular function, GO:0031217)
- Calow_0296: enables, IDA PMID:27141233

xylan 1,4-beta-xylosidase activity (molecular function, GO:0009044)
- Calow_0296: enables, IDA PMID:27141233

cellulose catabolic process (biological process, GO:0030245)
- Calow_0296: involved in, IDA PMID:27141233

glucan catabolic process (biological process, GO:0009251)
- Calow_0296: involved in, IDA PMID:27141233

lactose catabolic process (biological process, GO:0005990)
- Calow_0296: involved in, IDA PMID:27141233

protein homotrimerization (biological process, GO:0070207)
- Calow_0296: involved in, IDA PMID:27141233

xylan catabolic process (biological process, GO:0045493)
- Calow_0296: involved in, IDA PMID:27141233

Organism: Caldicellulosiruptor owensensis OL
